Organism: Drosophila melanogaster
Source: Alliance of Genome Resources disease annotations
Evidence codes: IEA electronic annotation

Associated genes (1):
- mnb (minibrain): implicated via orthology, IEA based on DYRK1A (Hsa), Dyrk1a (Mmu)

Disease: autosomal dominant intellectual developmental disorder 7
An autosomal dominant intellectual developmental disorder that is characterized by intellectual disability including impaired speech development, autism spectrum disorder including anxious and/or stereotypic behavior problems, and microcephaly and that has material basis in an autosomal dominant mutation of the DYRK1A gene on chromosome 21q22.13.
Identifier: DOID:0070037
Synonyms: autosomal dominant mental retardation 7; autosomal dominant non-syndromic intellectual disability 7; DYRK1A-RELATED CONDITION; DYRK1A-RELATED DISORDER; DYRK1A-RELATED INTELLECTUAL DISABILITY SYNDROME; DYRK1A syndrome
Parent terms: is a autosomal dominant intellectual developmental disorder
